Organism: Homo sapiens
Source: PathWhiz, Enrichment Map gene sets

Genes (11):
ANPEP, CASP7, GCLC, GCLM, GGCT, GGT6, GPX1, GSR, GSS, GSTO2, OPLAH

Pathway: Glutathione Synthetase Deficiency
Identifier: PW000073
